GO term: pallium development
Species: Rattus norvegicus
Database: Gene Ontology annotations
Description: The process whose specific outcome is the progression of the pallium over time, from its formation to the mature structure. The pallium is the roof region of the telencephalon.
Identifier: GO:0021543
Parent terms: is a animal gross anatomical part developmental process; part of telencephalon development
Child terms with annotated genes: hippocampus development (146); cerebral cortex development (204); pallium cell proliferation in forebrain (1)
Aspect: biological process
Further genes annotated only to more specific terms: 305
Evidence codes: ISO sequence orthology

Genes annotated directly (3):
- Fgf8 (fibroblast growth factor 8): acts upstream of or within, ISO
- Pax6 (paired box 6): acts upstream of or within, ISO
- Gli3 (GLI family zinc finger 3): acts upstream of or within, ISO
